regulation of phosphoprotein phosphatase activity
Homo sapiens, miEAA, miRPathDB GO Biological process mature

microRNAs (10):
- hsa-miR-451a
- hsa-miR-148a-3p
- hsa-miR-1-3p
- hsa-miR-148b-3p
- hsa-miR-369-3p
- hsa-miR-505-5p
- hsa-miR-487b-3p
- hsa-miR-1277-5p
- hsa-miR-5011-5p
- hsa-miR-206
